# Pluripotent Stem Cell Undefined Human

Organism: Homo sapiens
Source: Enrichr library CellMarker 2024
Set type: marker genes of a cell type
Resource: http://bio-bigdata.hrbmu.edu.cn/CellMarker/

Genes (12):
NECTIN2 ITGA6 LIN28A POU5F1 EFNA2 NANOG PECAM1 SOX2 CDH11 GPC3 PRSS50 KLF4
